Organism: Canis lupus familiaris
Source: Gene Ontology annotations
Aspect: biological process
Evidence codes: IDA direct assay; IMP mutant phenotype

Genes annotated directly (3):
- AP4M1 (adaptor related protein complex 4 subunit mu 1): involved in, IMP PMID:11802162
- CAV1 (caveolin 1): involved in, IDA PMID:12743374
- RAB10 (RAB10, member RAS oncogene family): involved in, IMP PMID:17132146

GO term: protein localization to basolateral plasma membrane
Any process in which a protein is transported to, or maintained in, basolateral regions of the plasma membrane.
Identifier: GO:1903361
Synonyms: basolateral protein localization; protein localisation in basolateral plasma membrane; protein localisation to basolateral plasma membrane; protein localization in basolateral plasma membrane
Parent terms: is a protein localization to membrane; is a protein localization to cell periphery
